regulation of cytokine-mediated signaling pathway (GO:0001959)
Homo sapiens, miEAA, GO Annotations indirect mature

microRNAs (67):
hsa-miR-3609 hsa-miR-6742-3p hsa-miR-3614-5p hsa-miR-520g-3p hsa-miR-4478 hsa-miR-3929 hsa-miR-508-5p hsa-miR-512-5p hsa-miR-17-5p hsa-miR-7160-5p hsa-miR-4522 hsa-miR-93-3p hsa-miR-485-5p hsa-miR-373-3p hsa-miR-330-5p hsa-miR-661 hsa-miR-146b-3p hsa-miR-192-5p hsa-miR-766-3p hsa-miR-132-3p hsa-miR-1262 hsa-miR-665 hsa-miR-335-5p hsa-miR-4768-3p hsa-miR-1910-3p
hsa-miR-34b-3p hsa-miR-744-5p hsa-miR-215-5p hsa-miR-21-5p hsa-miR-548ah-5p hsa-miR-92a-3p hsa-miR-222-3p hsa-miR-4701-3p hsa-miR-6720-5p hsa-miR-6893-5p hsa-miR-6761-5p hsa-miR-193b-3p hsa-miR-6511a-5p hsa-miR-1827 hsa-miR-3664-3p hsa-miR-34a-5p hsa-miR-6776-5p hsa-miR-6512-3p hsa-miR-4649-3p hsa-miR-940 hsa-miR-510-5p hsa-miR-4504 hsa-miR-520h hsa-miR-3672 hsa-miR-4433a-3p
hsa-miR-6510-3p hsa-miR-1226-3p hsa-miR-4695-5p hsa-miR-873-3p hsa-miR-6884-5p hsa-miR-146a-5p hsa-miR-328-3p hsa-miR-6736-5p hsa-miR-3664-5p hsa-miR-142-3p hsa-miR-6864-3p hsa-miR-423-3p hsa-miR-6500-3p hsa-miR-6808-5p hsa-miR-4324 hsa-miR-146b-5p hsa-miR-4722-5p
